Ceroid lipofuscinosis neuronal 2
Homo sapiens, Enrichr library Rare Diseases AutoRIF ARCHS4 Predictions

Set type: genes associated with a disease
Resource: https://amp.pharm.mssm.edu/geneshot/

Genes (200):
GM2A, RNH1, TNFRSF14, PLD3, CEBPB, C1QC, PPARD, PLXNB2, RXRA, UNC93B1, PI4K2A, EMILIN2, ACP2, KCNAB2, C1QA, DNM2, MGAT1, ATP6V0C, TOM1, TCIRG1, TICAM1, RNASE1, AP5Z1, CTSA, INF2,
SPHK1, MAPKAPK2, OSCAR, SQOR, RAB20, PLXND1, TSPAN4, RASSF4, HMOX1, PSAP, OGFR, DNAJB2, CD14, PLEKHO2, GNB1, ITPK1, CIC, SBNO2, SCAF1, ARHGAP31, TMEM127, ARAP1, CAPG, ANAPC2, TREM2,
PPP1R12C, FUCA1, IFI30, SDF4, ARL8A, PLA2G7, TFE3, AMPD3, FAM20C, IGSF8, CMKLR1, VSIG4, FURIN, TYMP, TBC1D9B, BCL3, GNB2, WBP2, LILRB4, WDR81, APOE, LHFPL2, CENPB, TMBIM1, LAMP1,
FCGRT, TNS3, PILRA, KIAA0930, CAPNS1, GNS, NAPA, PNPLA6, FPR3, NACC2, TMEM259, IFNGR2, RP11-295K3.1, TOLLIP, CTSL, GNAI2, TLN1, GRAMD4, ACP5, NUCB1, ATXN7L3, SBF1, TGOLN2, ABR, ICAM1,
SRC, CTSZ, ANXA11, GAS7, NINJ1, AGPAT3, TPP1, ARHGEF11, MYO9B, AMDHD2, PPP1R9B, STAB1, VAC14, CTSB, ZDHHC5, PLEKHM2, ABHD12, ZNF865, DAGLA, METRNL, ATP6AP1, NAGLU, PDXK, CD163, SLCO2B1,
APH1A, CD68, USF2, SLC66A2, TMEM63B, SIGLEC1, PRKACA, FTL, CSF1R, PPP6R2, RALGDS, SLC15A3, AGAP3, SLC38A10, PLAUR, TNFRSF1B, ZNF710, SQSTM1, HEXB, NPL, EHBP1L1, ATP6V1B2, DGKZ, CYP27A1, PIP5K1C,
RAB7B, CAMTA2, GRINA, NR1H3, PKD2L1, CTSD, PFKFB3, NCOR2, ENG, LRP1, TTYH3, CLPTM1, TBC1D2, SIRPA, CLIP2, GRN, ARHGEF10L, CREG1, MMP9, CD81, RAB35, CHMP4B, CLCN7, SLC43A2, RAB5C,
GAK, CCR1, AP1B1, PPP3R1, DNAJC5, TAOK2, ZSWIM8, EHD1, SLC36A1, TNIP1, LGMN, CCR5, ISY1-RAB43, MOGS, PACSIN2, ARHGEF2, GAA, MINK1, APLP2, UPF1, RAPGEF1, TPCN1, ABCD1, DPP7, MAN2B1
